Organism: Sus scrofa
Source: Gene Ontology annotations
Aspect: molecular function
Evidence codes: IEA electronic annotation

Genes annotated directly (1):
- TKT: enables, IEA

Further genes annotated to more specific terms (3):
TALDO1, TKTL1, TKTL2

GO term: transketolase or transaldolase activity
Catalysis of the transfer of an aldehyde or ketonic group from one compound (donor) to another (acceptor).
Identifier: GO:0016744
Synonyms: transferase activity, transferring aldehyde or ketonic groups
Parent terms: is a transferase activity
Child terms with annotated genes: transaldolase activity (1); transketolase activity (3)
